Organism: Homo sapiens
Source: DisGeNET, all sources
Class: Finding

Score 0.1 to 0.3 (60):
- ATP6V1B2 (ATPase H+ transporting V1 subunit B2)
- CDH1 (cadherin 1)
- ELN (elastin)
- ERCC2 (ERCC excision repair 2, TFIIH core complex helicase subunit)
- EVC (EvC ciliary complex subunit 1)
- GPC4 (glypican 4)
- FGFR2 (fibroblast growth factor receptor 2)
- GPC3 (glypican 3)
- IHH (Indian hedgehog signaling molecule)
- KCNH1 (potassium voltage-gated channel subfamily H member 1)
- MSX1 (msh homeobox 1)
- PIGA (phosphatidylinositol glycan anchor biosynthesis class A)
- SMARCA4 (SWI/SNF related BAF chromatin remodeling complex subunit ATPase 4)
- GDF5 (growth differentiation factor 5)
- ARID1A (AT-rich interaction domain 1A)
- TRRAP (transformation/transcription domain associated protein)
- OFD1 (OFD1 centriole and centriolar satellite protein)
- PPM1D (protein phosphatase, Mg2+/Mn2+ dependent 1D)
- TP63 (tumor protein p63)
- EED (embryonic ectoderm development)
- PIGL (phosphatidylinositol glycan anchor biosynthesis class L)
- ADAMTSL2 (ADAMTS like 2)
- ALG3 (ALG3 alpha-1,3- mannosyltransferase)
- STAMBP (STAM binding protein)
- GJB6 (gap junction protein beta 6)
- POLR3A (RNA polymerase III subunit A)
- ZNF292 (zinc finger protein 292)
- POC1A (POC1 centriolar protein A)
- PGAP2 (post-GPI attachment to proteins 2)
- SLC25A24 (solute carrier family 25 member 24)
- MLXIPL (MLX interacting protein like)
- RLIM (ring finger protein, LIM domain interacting)
- ACTL6B (actin like 6B)
- RIPK4 (receptor interacting serine/threonine kinase 4)
- NOP10 (NOP10 ribonucleoprotein)
- PIGV (phosphatidylinositol glycan anchor biosynthesis class V)
- NHP2 (NHP2 ribonucleoprotein)
- MCTP2 (multiple C2 and transmembrane domain containing 2)
- SMARCAD1 (SNF2 related chromatin remodeling ATPase with DExD box 1)
- KIF15 (kinesin family member 15)
- ARHGAP31 (Rho GTPase activating protein 31)
- DOCK6 (dedicator of cytokinesis 6)
- NSD1 (nuclear receptor binding SET domain protein 1)
- FTO (FTO alpha-ketoglutarate dependent dioxygenase)
- WNT10A (Wnt family member 10A)
- PIGO (phosphatidylinositol glycan anchor biosynthesis class O)
- WDR73 (WD repeat domain 73)
- PIGY (phosphatidylinositol glycan anchor biosynthesis class Y)
- PGAP3 (post-GPI attachment to proteins phospholipase 3)
- EVC2 (EvC ciliary complex subunit 2)
- DNAJC21 (DnaJ heat shock protein family (Hsp40) member C21)
- MPLKIP (M-phase specific PLK1 interacting protein)
- TSLIG3C (tRNA splicing ligase complex subunit 3C)
- CKAP2L (cytoskeleton associated protein 2L)
- TMEM256 (transmembrane protein 256)
- PIGW (phosphatidylinositol glycan anchor biosynthesis class W)
- RSPO1 (R-spondin 1)
- HEPHL1 (hephaestin like 1)
- BHLHA9 (basic helix-loop-helix family member a9)
- TMEM256-PLSCR3 (TMEM256-PLSCR3 readthrough (NMD candidate))

Disease: Micronychia (disorder)
UMLS: C0263523
